middle sternopleural bristle
Drosophila melanogaster, FlyBase phenotype annotations (phenotypic class, or the anatomical structure affected)

The middle of the sternopleural bristles of the adult mesothoracic preepisternum, located at the same dorso/ventral level as the anterior and posterior bristles.

Identifier: FBbt:00004317
Parent terms: is a sternopleural bristle

Genes whose perturbation gives this phenotype (1):
- Ras64B (Ras oncogene at 64B): Ras64B<Val14> (maternal effect) PMID:2838380; Ras64B<Val14.hs> (maternal effect) PMID:2838380
